Phenotype: metal resistance: decreased (cobalt dichloride)
Species: Saccharomyces cerevisiae S288C
Database: Saccharomyces Genome Database phenotype annotations
Parent terms: is a metal resistance: decreased

Genes whose perturbation gives this phenotype (12):
- VMA4 (H(+)-transporting V1 sector ATPase subunit E): null, classical genetics PMID:32291875
- VMA3 (H(+)-transporting V0 sector ATPase subunit c): null, classical genetics, cobalt sensitivity is suppressed under anaerobic conditions or by treatment with 30 mM N-acetyl-L-cy PMID:32291875
- AFT1 (DNA-binding transcription factor AFT1): null, classical genetics PMID:24798331
- VMA6 (H(+)-transporting V0 sector ATPase subunit d): null, classical genetics PMID:32291875
- CYC8 (transcription regulator CYC8): null, classical genetics PMID:35123133
- TUP1 (chromatin-silencing transcriptional regulator TUP1): null, classical genetics PMID:35123133
- VMA13 (H(+)-transporting V1 sector ATPase subunit H): null, classical genetics PMID:32291875
- CCC1 (Ccc1p): null, classical genetics, slight increase in sensitivity PMID:24798331
- MRS3 (Fe(2+) transporter): overexpression, classical genetics PMID:24798331
- VMA2 (H(+)-transporting V1 sector ATPase subunit B): null, classical genetics, cobalt sensitivity is suppressed under anaerobic conditions or by treatment with 30 mM N-acetyl-L-cy PMID:32291875
- VMA8 (H(+)-transporting V1 sector ATPase subunit D): null, classical genetics PMID:32291875
- COT1 (metal cation transporter COT1): null, classical genetics, YPD PMID:32605927
